Organism: Homo sapiens
Source: Harmonizome dataset Rummagene Transcription Factor Associations 2026
Set type: transcription factor
Association: gene-transcription factor associations from automated text-mining of biomedical literature
Measurement: association by text-mining

Genes (107):
ACTG2 AGER AKT1 AKT3 ANXA2 APC ARPP19 ATG12 ATG14 ATG3 BCL2 BCL2L1 BGN CAPRIN2 CCND2 CD44 CDC42 CDK1 CDK6 CREB5 DLK1 DNMT3A E2F3 E2F7 ELAVL1
EPHA3 EZH1 EZH2 FGF13 FGFR1 FLT1 FMNL2 FOS GALNT3 GDNF GNG10 GRN HDGF HIF1A HK1 HMGB1 IGF2BP2 ILK IRS1 KDM2A KDR KHDRBS1 KIF3B KRAS MAPK1
MCAT MET MTA1 MYC MYCBP MYO6 NACC1 NDRG2 NF2 NOTCH1 NUCLEOLIN PAK3 PARD3 PCBP2 PDCD1 PEG10 PIAS3 PIK3CA PIWIL1 POU5F1B PPP1R1B PRRX1 PTEN RAB14 RAP2A
RAP2C RHEB RHOA RIN1 ROR1 S100A11 SEMA4D SH2B1 SH3GLB1 SIRT1 SMAD4 SMAD7 SNAI2 SOCS2 SOCS3 SOX4 SOX5 SPTBN2 STAT3 TAOK2 TCF7L2 TNFAIP3 TP53INP1 TRIM24 TRIM65
TWIST1 VEGFA VIM WWC3 YAP1 ZEB1 ZEB2

Gene set: PMC11739134-Table1.xlsx-Sheet1-TP53_TP53
Study: PMC11739134
